microRNA set: CD5L
Species: Homo sapiens
Database: miEAA, miRTarBase mature

microRNAs (1):
- hsa-miR-335-5p
